Organism: Bos taurus
Source: Gene Ontology annotations
Aspect: biological process
Evidence codes: IEA electronic annotation; ISS sequence or structural similarity

Genes annotated directly (3):
- EIF6 (eukaryotic translation initiation factor 6): involved in, ISS
- GIP (gastric inhibitory polypeptide): involved in, IEA
- NME1 (non-metastatic cells 1, protein (NM23A) expressed in): involved in, ISS; IEA

Further genes annotated to more specific terms (26):
PRL, APOC2, KIF12, UBR4, IL1B, PTGS2, ERLIN1, LPGAT1, CD74, GH1, ACADVL, ABCD2, LEP, ERLIN2, KAT2B, SIRT1, PLA2G3, TRIB3, APOA5, BRCA1, ANGPTL4, SLC45A3, SIRT2, FABP5, APOA4,
MLXIPL

GO term: regulation of fatty acid biosynthetic process
Any process that modulates the frequency, rate or extent of the chemical reactions and pathways resulting in the formation of fatty acids, any of the aliphatic monocarboxylic acids that can be liberated by hydrolysis from naturally occurring fats and oils.
Identifier: GO:0042304
Synonyms: regulation of fatty acid anabolism; regulation of fatty acid biosynthesis; regulation of fatty acid formation; regulation of fatty acid synthesis
Parent terms: is a regulation of fatty acid metabolic process; is a regulation of lipid biosynthetic process
Regulates: regulates fatty acid biosynthetic process
Child terms with annotated genes: negative regulation of fatty acid biosynthetic process (10); positive regulation of fatty acid biosynthetic process (16); regulation of unsaturated fatty acid biosynthetic process (7)
